microRNA set: GGAGGAU
Species: Homo sapiens
Database: miEAA, miRBase Seed family mature

microRNAs (1):
hsa-miR-6894-5p
